# Elevated urine malonic acid level

Organism: Homo sapiens
Source: Human Phenotype Ontology gene annotations

The concentration of malonic acid in the urine, normalized for urine concentration, is above the upper limit of normal.

Genes with this phenotype in their diseases (1):
- MLYCD (malonyl-CoA decarboxylase): Malonic aciduria (ORPHA:943, very frequent)

Identifier: HP:0034657
Synonyms: Malonic acid present in urine
Parent terms: is a Elevated urinary dicarboxylic acid level
